Organism: Mus musculus
Source: miRecords validated targets

Validated targets (1):
- Rtl1 (retrotransposon Gaglike 1): PMID 15854907

microRNA: mmu-miR-434-5p
